# Pulmonary Fibrosis and/or Bone Marrow Failure Syndrome, Telomere-Related, 1

Organism: Homo sapiens
Source: Rat Genome Database disease ontology annotations
Evidence codes: IAGP association of genotype and phenotype

Genes annotated directly (3):
- TERT (telomerase reverse transcriptase): IAGP from ClinVar; IAGP from OMIM; IAGP from ClinVar PMID:15814878; 14 more
- TINF2 (TERF1 interacting nuclear factor 2): IAGP from ClinVar PMID:25539146
- TNNI3 (troponin I3, cardiac type): IAGP from ClinVar PMID:25741868

Identifier: DOID:9005221
Synonyms: PFBMFT1; Pulmonary Fibrosis and/or Bone Marrow Failure, Telomere-Related, 1
Parent terms: is a Pulmonary Fibrosis and/or Bone Marrow Failure Syndrome, Telomere-Related
